# UBLC1_URINARY_TRACT

Organism: Homo sapiens
Source: Harmonizome dataset CCLE Cell Line Proteomics
Set type: cell line
Association: gene-cell line associations by differential expression of genes across cell lines
Measurement: protein expression by mass spectrometry

Bladder Urothelial Carcinoma cell line (Cancer Cell Line Encyclopedia)

Genes (316):
HSPA13, CDK17, ING5, NUTF2, ATXN7, HDAC8, SLC2A8, CERT1, MED7, STEAP4, EIF4EBP2, EPDR1, CARM1, ALDH4A1, ANKRD13A, OTULINL, ABLIM2, GDF1, COQ6, DEPTOR, KLHDC2, RIOX1, FASTKD3, CCL15, TMCC2,
HABP4, UAP1L1, RANBP9, PPIP5K1, PAM, PPP2CB, HPDL, GTF2E2, APOO, WASHC3, CIRBP, DRG2, IKBIP, HK3, ENPP4, AMIGO2, HDAC3, IKBKB, UGCG, TTC12, OTUD7B, HAUS6, BPNT1, SEC16A, HLA-A,
CENPT, ISOC1, SHARPIN, ME2, PRKACA, SLC7A5, GTF3A, PSEN1, CAPN7, SPECC1, C1orf21, C1S, NQO2, MCOLN1, DNASE1L1, MICAL3, CEP170, EEF1E1, BICRA, RACGAP1, FBXW9, TTN, UBA5, NIPAL1, IQCN,
PRRC2A, SLC9A1, MRPS12, UBL3, HDGF, SAE1, WDR77, P4HA2, EEFSEC, GALNT14, KDELR3, TARS3, AHCYL1, PIN1, CKS1B, L3HYPDH, MAK16, TOP3A, SP4, SNAPC2, TM9SF1, NADSYN1, ARCN1, THG1L, COASY,
CTNNA2, CLTA, IFT70A, PLEKHA4, ARSL, DFFA, MRPL19, PBRM1, FAM117B, TEFM, RRM2, EIF4A2, CUTA, PLRG1, UVSSA, AMH, GPT2, ABT1, PPP1R1B, ACTR1B, WDR3, CLN6, ETV3, TUBB4B, BCAS1,
RB1, RPS20, ANAPC1, FBXO22, ZNF655, TUBAL3, NDUFB3, XPA, ALKBH2, ELAVL1, EIF4EBP1, PPP1CC, SERBP1, QRICH1, COMMD10, MZB1, FGD4, APEX1, TXN, NDUFA5, SUPT5H, PYROXD2, ECI1, NOB1, EIF2D,
TSFM, TMEM192, STEAP2, BCAS3, SLC27A4, RECQL, DNAJC17, SDCBP2, ALG13, DPH7, RAP1GDS1, FRMD8, ACAP3, LGALS1, DHRS9, RNPS1, SLCO3A1, CDK12, DHTKD1, KRT13, VGF, SLC25A20, ITPK1, DRG1, CNNM4,
TGFBR1, XPNPEP3, ZC3H3, MAPT, RXRA, SHTN1, CA2, TSR3, PCYOX1L, NIPSNAP3A, LEMD3, AP1S1, PPFIBP1, ZNG1A, PPP1R12C, NDUFB7, ZC3H4, SUSD2, SF3B3, CSE1L, UPF1, EIF4G2, CASP9, LTA4H, TRIP6,
TELO2, CBX3, CCDC9, FTH1, IQGAP3, CNTN1, UCK2, PNO1, PHACTR4, AARS2, AK2, ARHGEF10L, TRRAP, RPS15A, GPHN, SMYD4, NFIC, NGFR, LSM1, ITM2B, LRRC20, ZNF777, DDX19A, LASP1, UQCC3,
PPP3R1, EHD1, ERCC1, CSNK2B, STXBP4, SS18L1, SNRPA1, SRI, USP19, FLCN, INCENP, DUS2, COX6B1, TIMM10, EPS15, CPT1A, RRP1, DCAF5, SEMA3A, TCHH, LDAF1, SDR39U1, FMC1, ATG4B, MSI1,
NOL11, BAG1, QDPR, CDKN2A, DLG2, DCTN1, UBAP2L, BOLA1, YARS1, SRM, SREK1, NEDD4, ATPAF1, FAM177A1, MOGS, MORC3, TNKS, PRDX6, SEC13, CEP131, RAD9A, ANP32A, COXFA4, PGPEP1, ACAP2,
UTP18, TBC1D20, CERS4, AP2S1, METAP1D, SEPHS1, ABI2, BNIP3, EIF3E, CEL, TNFAIP3, ALDOA, LRRC8A, RPS6KA5, DUSP22, TRIM37, KDM6B, CARD19, PROS1, SLIT2, BAG4, TFDP2, TWF1, TUB, ANKRD28,
SLC25A40, BORCS7, TEX10, POC1B-GALNT4, PARG, AZGP1, CRYZ, MIOS, SRCAP, CLCN2, RAB9B, ATXN1, ARL3, ZFC3H1, RPL38, TCEAL4

Link: https://depmap.org/portal/cell_line/UBLC1_URINARY_TRACT
